Organism: Homo sapiens
Source: Enrichr library ChEA 2022
Set type: target genes near binding peaks of a transcription factor in ChIP experiments
Resource: https://maayanlab.cloud/chea3/

Genes (1770):
AADACL3, AAGAB, ABCA1, ABCB8, ABCC2, ABCD3, ABCD4, ABCF2, ABCG2, ABHD12B, ABHD2, ABHD5, ABI3BP, ABL1, ABL2, ABLIM3, ABTB1, ACAD11, ACBD6, ACP6, ACSL3, ACSM4, ACTA2, ACTBL2, ACTL7B,
ACVRL1, ADA, ADAM12, ADAMTS12, ADAMTS15, ADAMTS2, ADAMTS3, ADAMTS6, ADAMTSL1, ADAR, ADCK2, ADCY7, ADCY9, ADCYAP1, ADK, ADNP2, ADPGK, AEN, AFAP1, AGBL3, AHCTF1, AHCYL2, AHI1, AHSG, AIG1,
AK5, AKAP12, AKAP13, AKAP6, AKIRIN2, AKT3, ALCAM, ALS2CL, AMFR, AMIGO2, AMOTL2, ANGPTL3, ANK1, ANKH, ANKMY2, ANKRD12, ANKRD2, ANKRD28, ANKRD30A, ANKRD30B, ANKRD30BL, ANKRD46, ANKRD55, ANKS1B, ANKZF1,
ANTXR1, ANXA1, ANXA11, AP2A1, AP2M1, APOA1, APOL6, APTX, AREG, ARHGAP11A, ARHGAP12, ARHGAP18, ARHGAP21, ARHGAP22, ARHGAP27, ARHGAP29, ARHGAP35, ARHGEF10L, ARHGEF18, ARHGEF2, ARHGEF28, ARHGEF37, ARID1A, ARID1B, ARID5B,
ARL11, ARL4C, ARNT2, ARPC2, ARPC3, ARSI, ARX, ASAP1, ASAP2, ASB1, ASB13, ASB7, ASH2L, ASPHD2, ASPM, ASTE1, ASXL1, ATF2, ATG14, ATG5, ATL3, ATN1, ATP1B1, ATP2A2, ATP2B4,
ATP6V0A4, ATXN1, ATXN7L1, AVPI1, AZI2, B3GAT3, BACH1, BANP, BASP1, BATF3, BBC3, BCAR1, BCAR3, BCAT1, BCKDHB, BCL2L1, BCL7B, BCL9L, BCLAF1, BCOR, BDH1, BECN1, BEND6, BEST3, BHLHE40,
BIN1, BIN3, BIRC3, BIRC6, BIVM-ERCC5, BMP7, BMPER, BNC2, BRAT1, BRI3, BRIP1, BTBD19, BTBD3, BTBD9, BUB1B, BZW1, C1D, C1GALT1, C1QTNF7, CA12, CABLES1, CACNA1A, CACNA1C, CACNA2D4, CACNB3,
CALD1, CALHM3, CALM2, CALML3, CAMK1G, CAMK2B, CAMSAP2, CAPRIN1, CAPZB, CARHSP1, CASC3, CASP7, CASS4, CAV1, CAV2, CBFB, CBLL1, CBR3, CCBE1, CCDC12, CCDC146, CCDC152, CCDC34, CCDC71, CCDC77,
CCDC80, CCDC85A, CCDC91, CCIN, CCL20, CCND1, CCNH, CCT5, CCT7, CCT8, CD109, CD163L1, CD248, CD276, CD302, CD44, CD59, CDC123, CDC23, CDC27, CDC42, CDC42EP1, CDC42EP3, CDC42EP4, CDC50B,
CDC6, CDH4, CDK15, CDK5RAP3, CDK6, CDKAL1, CDKN2AIP, CDKN2D, CDRT4, CDYL, CEBPZ, CELSR1, CENPN, CENPO, CEP63, CFDP1, CHD6, CHFR, CHMP4A, CHMP6, CHN1, CHPF2, CHRD, CHRNA1, CHST15,
CHSY1, CIITA, CLDN12, CLDN23, CLDN24, CLEC14A, CLINT1, CLIP4, CLMP, CLN8, CLPX, CLSTN1, CMSS1, CNEP1R1, CNOT1, CNST, COA1, COA3, COG8, COL12A1, COL13A1, COL16A1, COL18A1, COL1A1, COL1A2,
COL4A1, COL4A2, COL5A1, COL6A1, COL6A2, COL6A3, COL8A1, COLEC10, COLEC12, COMMD8, COPS5, CORO1C, COX4I1, COX7A2L, CPA5, CPAP, CPEB4, CPLX4, CPM, CPPED1, CPQ, CRADD, CREB1, CREB3L1, CRIM1,
CRISPLD2, CRKL, CRLF3, CROCC, CRTAP, CRTC3, CRYZ, CSE1L, CSGALNACT2, CSNK1G3, CSPP1, CSRP1, CTBS, CTHRC1, CTLA4, CTNNA1, CTPS1, CTSZ, CUBN, CUEDC1, CUL2, CUTA, CUTC, CWC22, CWC27,
CWF19L2, CXXC5, CYB5B, CYB5R4, CYP1B1, CYP26B1, CYP26C1, CYP46A1, CYP51A1, CYSLTR2, DAAM1, DAB2, DAGLB, DAOA, DCAF11, DCAF13, DCAF17, DCBLD1, DCK, DCLK1, DCLK2, DCT, DCTN1, DDAH1, DDAH2,
DDHD1, DDR1, DDR2, DDRGK1, DDX1, DDX10, DDX28, DDX47, DDX52, DEDD, DENND2A, DENND3, DENND5A, DEPDC7, DGKI, DHPS, DHRS12, DHX16, DHX33, DHX9, DIP2A, DIS3L2, DISP1, DKK3, DLC1,
DLG1, DLGAP1, DNAJB12, DNAJB6, DNAJB7, DNAJC15, DNAJC2, DNMT1, DOCK10, DOCK2, DOCK4, DOCK5, DOK1, DONSON, DPF3, DPH3, DPH5, DPP4, DPYD, DPYSL2, DPYSL3, DRAM1, DRC4, DRD2, DROSHA,
DSE, DSN1, DST, DSTYK, DTYMK, DUS3L, DUSP10, DUSP12, DUSP14, DUSP5, DUT, DYNC1I2, DYNC2H1, EAF1, EARS2, EBF1, EBF3, EBPL, ECE1, ECI2, EDEM3, EEF1A1, EEF1E1, EEIG1, EFCAB6,
EFCAB7, EFEMP1, EFHC1, EFNA5, EFR3B, EGFR, EHF, EID1, EID3, EIF2A, EIF4E, EIF4H, ELAC2, ELF2, ELK3, ELL2, ELOVL1, ELP2, EML4, EMP1, EN1, ENO1, ENOSF1, ENOX1, ENPEP,
ENPP2, ENTPD7, EPAS1, EPC2, EPG5, ERCC2, ERCC4, ERGIC1, ERI2, ERRFI1, ESM1, ESRP2, ETS1, ETS2, ETV4, ETV5, ETV6, EVC2, EXOSC7, EXT1, EYA4, EZR, F13B, F2RL1, FAM156B,
FAM169A, FAM177A1, FAM184A, FAM193B, FAM20C, FAM222B, FAM3C, FAM3D, FAM50B, FAM76B, FANK1, FAR1, FARP1, FAT3, FAXC, FBLN7, FBRS, FBXL14, FBXL18, FBXL7, FBXO11, FBXO32, FBXO34, FBXO46, FBXW7,
FCHSD2, FCRLA, FEM1C, FER, FER1L6, FERMT2, FEZ2, FGF18, FGF2, FGFR1, FGFRL1, FGGY, FIG4, FKBP9, FKTN, FLNB, FLNC, FLOT1, FLT1, FMN2, FNDC3B, FNDC7, FNTB, FOS, FOSB,
FOXD4L5, FOXI1, FOXL1, FOXL2, FOXP1, FOXQ1, FPR1, FRA10AC1, FRMD4A, FRMD8, FRMPD4, FSCN1, FSD1L, FST, FTO, FTSJ1, FUBP1, FZD6, FZR1, G0S2, G6PC3, GADD45A, GALC, GALK2, GALNT10,
GALNT2, GALNT4, GBE1, GBF1, GCG, GCLM, GCNT1, GDAP2, GDNF, GEN1, GET4, GFPT1, GFPT2, GIN1, GIPC2, GJD4, GK5, GLG1, GLI2, GLIS3, GLS, GLUL, GNAI2, GNAQ, GNB1L,
GOLGA6A, GPATCH8, GPBAR1, GPBP1, GPR108, GPR135, GPR137, GPR156, GPR17, GPR26, GPR45, GPR68, GRAMD1C, GREM1, GREM2, GRHL2, GRIK2, GRIN2A, GRIP2, GRK5, GRN, GSDMC, GSE1, GSG1, GSK3B,
GSTO1, GTF2E1, GTF3C5, GTPBP10, GUSB, H6PD, HAAO, HAND2, HAS1, HAS2, HAUS6, HCAR2, HDAC1, HDAC5, HDAC9, HDGF, HECTD1, HECTD2, HECW2, HEG1, HEPACAM2, HERC1, HERPUD1, HERPUD2, HEXA,
HGF, HGSNAT, HHIPL2, HIC1, HIF1A, HIGD2A, HIVEP1, HK2, HLA-DQB1, HMGA2, HMGB1, HMGB2, HMHB1, HMOX1, HNF1B, HNRNPA0, HOXC8, HPCAL1, HRK, HS1BP3, HS3ST3A1, HS6ST1, HSD3B7, HSPA2, HSPA4,
HSPA5, HSPB8, HSPG2, HTR1B, HTRA4, HYI, IBTK, ICA1L, ID1, ID3, ID4, IER5, IER5L, IFNE, IFNGR1, IGF2BP3, IGFBP3, IGFL4, IKBKE, IL15, IL17RA, IL20RB, IL26, IL34, IL6,
IL7, ING3, INHBA, INO80, INTS6, INVS, IPCEF1, IPO8, IPPK, IREB2, IRF1, IRF2BPL, IRX3, ISCU, ISG20, ISLR, ITGA2, ITGA3, ITGA5, ITGAE, ITGB1, ITGB5, ITGB6, ITGBL1, ITPKB,
ITPKC, ITPR3, IVNS1ABP, IWS1, JAK2, JARID2, JDP2, JRKL, JTB, JUN, JUNB, KANK1, KANSL1, KAT6A, KATNB1, KAZN, KCMF1, KCNA4, KCNC4, KCNIP3, KCNJ3, KCNK2, KCNMA1, KCNS1, KCNS2,
KCTD1, KCTD16, KCTD18, KCTD4, KCTD7, KDM2B, KDM8, KDR, KHDRBS2, KIAA1586, KIAA1755, KIF18A, KIF18B, KIF20B, KIF26B, KIF27, KIF5B, KIFC3, KIRREL3, KIT, KITLG, KLC1, KLF10, KLF13, KLF4,
KLF7, KLHDC1, KLHDC10, KLHL24, KLHL29, KLHL38, KPNA1, KPTN, KRR1, KRT8, KRTAP1-5, KRTAP4-2, KRTAP9-9, LACC1, LAMB2, LAMB3, LAMC2, LATS2, LBR, LCLAT1, LDB2, LEAP2, LEKR1, LEO1, LEPR,
LEPROT, LEPROTL1, LETM2, LGALS1, LHFPL2, LIMD1, LIPC, LLPH, LMBRD1, LMCD1, LMNA, LMNB1, LMOD2, LMTK2, LOC100505841, LOXL1, LOXL2, LPAR1, LPCAT2, LPP, LRCH1, LRIG3, LRR1, LRRC34, LRRC37A3,
LRRC8A, LRRC8D, LRRFIP1, LRRFIP2, LRRN3, LRTOMT, LSM1, LTA, LTBP1, LTBP2, LTBP4, LUM, LY75-CD302, LYPD6, LYRM1, LYST, MAB21L1, MACF1, MAFF, MAGOHB, MALT1, MAN1C1, MAN2A1, MAP2, MAP2K6,
MAP4K4, MAPK13, MAPK6, MAPK8, MAPKAP1, MARCKS, MASP1, MATN2, MAZ, MBLAC2, MBOAT2, MCFD2, MCTP1, MDFIC, ME3, MECOM, MED12L, MED13L, MED15, MED23, MED4, MEDAG, MEIS1, MELK, MEPCE,
MET, METRNL, METTL15, MGA, MGAT5, MGLL, MICAL2, MICU1, MIER1, MKLN1, MKRN1, MKX, MLLT1, MLLT11, MLPH, MME, MMP16, MMP2, MMP8, MN1, MND1, MNT, MOSPD2, MOXD1, MPG,
MPHOSPH6, MPPE1, MREG, MRPL11, MRPL21, MRPL24, MRPL40, MRPL42, MRPL45, MRPL46, MRPL52, MRPL53, MSH6, MSRB3, MSS51, MTBP, MTDH, MTHFS, MTMR11, MTMR2, MTNR1A, MTPAP, MTUS2, MTX3, MUSK,
MXRA7, MYBBP1A, MYC, MYH9, MYLK, MYNN, MYO10, MYO1B, MYO9B, MYOF, MYOM3, MYSM1, NAA20, NAA50, NAALADL2, NAB1, NAB2, NADK, NALCN, NANP, NAPG, NAV1, NAV2, NAV3, NBEA,
NBPF1, NCF2, NCKAP1, NCKAP5, NCOA1, NCOA6, NCOR1, NDFIP1, NDUFB4, NDUFB7, NDUFV2, NEIL3, NEK10, NEK4, NEK6, NF1, NF2, NFATC4, NFE2L1, NFIX, NFKBIA, NFKBIL1, NFU1, NGDN, NGF,
NGFR, NID1, NIF3L1, NIPAL2, NIPBL, NIPSNAP3A, NKAIN1, NKX2-4, NKX2-6, NLK, NLN, NLRP1, NMBR, NMT1, NONO, NOP58, NOTCH2, NOTCH4, NPAS1, NPEPPS, NR1D1, NR1H3, NR2C1, NR2C2AP, NR2F2,
NR3C1, NR5A1, NR6A1, NREP, NRG1, NRIP1, NRP1, NSMAF, NSMCE2, NSMCE4A, NSUN6, NT5C2, NTF3, NTNG1, NTSR1, NUAK1, NUBPL, NUDCD1, NUDT9, NUFIP1, NUMB, NUP153, NUP160, NUP35, NUP62,
NUP85, ODF1, OGDH, OGFRL1, OMG, OPN3, OR11H12, OR1D5, OR4A47, OR4C46, OR4F16, ORC4, ORMDL2, OSBPL8, OSMR, OSR1, OSTC, OXTR, P2RY2, P4HTM, PABPC1, PABPN1, PACSIN2, PADI2, PALLD,
PAMR1, PAPPA, PAQR6, PARVA, PBX2, PBX3, PCBP3, PCCA, PCDH1, PCDHGB7, PCDHGC5, PCIF1, PCM1, PCMTD1, PCSK1, PDCD6, PDCD6IP, PDE1C, PDE4B, PDE4DIP, PDE5A, PDE6D, PDE7B, PDGFC, PDGFRA,
PDGFRB, PDLIM5, PDLIM7, PDP1, PDZD8, PDZRN3, PEBP1, PELO, PELP1, PEX14, PEX3, PFN1, PFN2, PGD, PGM2, PGRMC2, PGS1, PHF20, PHF3, PHIP, PHKB, PHLPP1, PHLPP2, PHOSPHO2, PHTF2,
PI4KB, PIAS1, PICALM, PICK1, PIGK, PIGN, PIK3C2A, PIK3C2G, PIK3C3, PIK3CB, PIK3R1, PIK3R3, PILRB, PIP4K2B, PISD, PITPNB, PJA2, PKDCC, PKIB, PLA2G12B, PLAT, PLB1, PLCD3, PLEKHA2, PLEKHG4,
PLGRKT, PLIN2, PLIN3, PLK2, PLLP, PLRG1, PLXNA1, PLXNA2, PLXND1, PMS2, PMVK, PODXL, POLA2, POLDIP2, POLE4, POT1, POU3F2, PPARD, PPFIBP1, PPIAL4D, PPIF, PPL, PPM1D, PPP1R12A, PPP1R12B,
PPP1R14B, PPP1R17, PPP1R2, PPP1R3G, PPP1R8, PPP1R9A, PPP1R9B, PPP2CA, PPP2CB, PPP2R1B, PPP2R2D, PPP4R1, PPP6R1, PRCD, PRDM1, PRDM2, PREPL, PRKAB2, PRKAG2, PRKCA, PRKCE, PRLR, PRNP, PROKR2, PRP4K,
PRPF18, PRPS1, PRR16, PRR5, PRRC2C, PRSS12, PRSS3, PSAT1, PSD3, PSEN1, PSG11, PSG4, PSG5, PSG6, PSG7, PSG8, PSMD1, PSMD6, PSMG1, PSMG3, PSTPIP1, PTBP2, PTDSS1, PTEN, PTGER4,
PTGES, PTGR2, PTHLH, PTK2, PTK7, PTMA, PTP4A1, PTP4A2, PTPN14, PTPN21, PTPN9, PTPRB, PTPRJ, PTPRQ, PTTG1, PTX3, PUM2, PXDC1, PXN, PYROXD1, QKI, QSOX1, QTGAL, QTMAN, R3HCC1,
RAB12, RAB1A, RAB21, RABGAP1L, RACGAP1, RAD18, RAD23B, RAD50, RAD51B, RAD54B, RAD54L, RAI14, RALB, RALY, RAP1B, RAP1GDS1, RAP2A, RAPGEF2, RAPGEF6, RAPH1, RASA2, RASGRP1, RASGRP3, RASL11B, RBL1,
RBM15, RBM20, RBM3, RBM5, RBMS3, RC3H1, RCAN1, RCBTB2, REEP5, RERE, RFX8, RGMB, RGS12, RGS3, RGS4, RGS9, RHOBTB1, RHOC, RHOF, RICTOR, RIF1, RIMS1, RIN2, RIN3, RLF,
RMI2, RND3, RNF113B, RNF144B, RNF152, RNF19A, RNF19B, RNF213, RNF216, ROBO1, ROCK1, ROR2, RPGRIP1L, RPL10A, RPL14, RPL15, RPL19, RPL22L1, RPL23A, RPL26, RPL37A, RPL39, RPL4, RPL7L1, RPLP1,
RPS23, RPS27A, RPS3A, RPS6, RPS6KA2, RPTN, RPTOR, RPUSD4, RRAS2, RSBN1L, RTN4, RTP1, RTP3, RTP4, RUMY1, RUNX1, RUNX1T1, RUNX2, RWDD4, S100A10, S100A11, S100A6, S100G, SACK1C, SAMD12,
SAMD8, SAMD9L, SAR1A, SART3, SASH1, SATB2, SBF2, SCAMP2, SCARB2, SCFD2, SCG5, SCHIP1, SCNN1A, SCP2, SDC4, SDCBP, SDCCAG8, SEC13, SEC24A, SEC24C, SEMA3C, SEMA3D, SEMA5A, SEMA6D, SENP1,
SENP2, SENP8, SERPINA3, SERPINB11, SERPINB13, SERTAD2, SESN1, SF3B4, SFT2D2, SFXN3, SGCB, SGIP1, SH2B3, SH2D4A, SH3BGRL3, SH3BP4, SH3PXD2A, SH3PXD2B, SH3RF1, SH3TC2, SHB, SHC4, SHOC2, SHPRH, SHQ1,
SIKE1, SIM1, SIPA1L1, SIRT1, SKA2, SLA, SLAIN2, SLC12A6, SLC15A3, SLC16A5, SLC1A2, SLC1A7, SLC22A13, SLC22A16, SLC23A1, SLC25A25, SLC25A28, SLC25A35, SLC25A46, SLC25A51, SLC28A1, SLC2A3, SLC30A5, SLC35A3, SLC35D4,
SLC35F5, SLC36A4, SLC38A10, SLC38A2, SLC38A4, SLC38A6, SLC39A10, SLC39A14, SLC44A3, SLC46A3, SLC4A1AP, SLC4A4, SLC4A7, SLC6A6, SLC7A1, SLC7A14, SLC7A7, SLC8A1, SLIT2, SLK, SLTM, SMAD3, SMAD6, SMAD7, SMARCD1,
SMC3, SMCHD1, SMG6, SMG7, SMNDC1, SMOX, SMUG1, SMURF1, SMYD3, SND1, SNRPE, SNRPF, SNRPN, SNTG1, SNX11, SNX18, SNX19, SNX24, SNX29, SNX33, SOCS3, SOCS6, SOWAHB, SOX12, SOX9,
SP7, SP9, SPATS2L, SPCS2, SPECC1L, SPG21, SPHK2, SPHKAP, SPIN4, SPIRE1, SPOCD1, SPP2, SPRED2, SPRY2, SPRYD7, SPSB2, SPTLC2, SREK1, SRF, SRGAP2, SRGN, SRP9, SRSF3, SS18, SSBP3,
SSBP4, SSH1, SSPN, ST3GAL1, STAM, STAMBPL1, STARD13, STARD3NL, STARD5, STAT1, STAT2, STAT5A, STAU2, STEAP1, STEAP2, STK10, STK17A, STK17B, STK35, STK40, STON2, STPG2, STRAP, STX5, STXBP3,
SUDS3, SULF1, SUPT7L, SUPV3L1, SVIL, SWAP70, SYNC, SYNCRIP, SYNJ2, SYNM, TAB2, TACC2, TAF11, TAF12, TAF1B, TAF1L, TAF2, TANC2, TARBP1, TARS2, TAX1BP1, TBC1D1, TBC1D2, TBC1D2B, TBC1D5,
TBCA, TBL1X, TBX15, TBX18, TCF4, TCF7L2, TDG, TDRD3, TEAD1, TEK, TENM2, TEP1, TES, TET2, TET3, TEX10, TEX35, TFAP2C, TFCP2L1, TFEB, TFG, TGFB1I1, TGFBR1, TGFBR2, TGIF1,
THAP10, THAP2, THAP6, THBS2, THRSP, THSD1, THY1, TICAM2, TIGD1, TIMP3, TIPARP, TK2, TLE4, TLN2, TM4SF1, TM4SF18, TM4SF4, TM9SF3, TMC7, TMCO1, TMEFF2, TMEM117, TMEM126A, TMEM131, TMEM135,
TMEM14B, TMEM167B, TMEM178B, TMEM18, TMEM200B, TMEM209, TMEM216, TMEM217, TMEM232, TMEM40, TMEM44, TMEM45A, TMEM50A, TMEM50B, TMEM53, TMEM72, TMEM92, TMOD3, TMPRSS5, TMTC3, TMX3, TNFRSF19, TNFRSF6B, TNFSF4, TNFSF9,
TNIK, TNIP1, TNKS2, TNPO3, TNRC18, TNRC6B, TNS4, TOMM20, TOP1, TOP2A, TOP2B, TOP3B, TOR1AIP1, TOX, TOX2, TP53BP2, TPCN1, TPM2, TPMT, TRAK1, TRAM2, TRAPPC10, TRERF1, TRIM38, TRIM43,
TRIM43B, TRIM48, TRIM8, TRIO, TRIOBP, TRMT61A, TRNT1, TRPC4, TSC22D2, TSFM, TSG101, TSPAN15, TSPAN3, TSPYL4, TSPYL5, TSTD3P, TTC1, TTC23L, TTC7A, TTC8, TUBB, TUBB6, TUSC1, TWSG1, TXK,
TXLNA, TXN2, TXNDC12, TXNDC17, TXNDC2, TXNDC9, TXNL1, TXNL4B, TYRO3, UACA, UAP1, UBA5, UBAP2L, UBASH3B, UBE2E1, UBE2J2, UBE2T, UBE2U, UBE2V1, UBE2V2, UBE2W, UBL3, UBP1, UBR2, UBR4,
UBTD1, UBTD2, UBXN8, UCHL3, UCP2, UEVLD, UGCG, UGT8, UHRF2, URI1, USP15, USP24, USP25, USP4, USP49, USP5, UTP23, UVRAG, VAMP2, VAMP3, VAMP5, VANGL1, VASN, VCL, VGLL4,
VPS13C, VPS25, VPS53, VPS8, VWA5A, WAC, WASF2, WBP11, WBP1L, WDHD1, WDR26, WDR27, WDR5B, WDR6, WDR75, WDSUB1, WNT2B, WNT5A, WSB2, WWC1, WWTR1, XPO1, XPO6, XXYLT1, XYLT1,
YAP1, YARS2, YIPF5, YLPM1, YTHDC2, YWHAQ, YWHAZ, ZAR1, ZBED11, ZBTB20, ZBTB25, ZBTB35, ZBTB43, ZBTB45, ZC3HAV1L, ZCCHC24, ZCCHC8, ZDHHC1, ZDHHC2, ZDHHC6, ZDHHC7, ZFAND5, ZFHX3, ZFHX4, ZFP36L1,
ZFPM2, ZMAT1, ZMIZ1, ZMYND11, ZNF143, ZNF16, ZNF217, ZNF273, ZNF284, ZNF3, ZNF337, ZNF354C, ZNF366, ZNF391, ZNF425, ZNF436, ZNF438, ZNF469, ZNF502, ZNF516, ZNF592, ZNF654, ZNF668, ZNF669, ZNF699,
ZNF703, ZNF710, ZNF716, ZNF77, ZNF786, ZNF787, ZNF789, ZNF790, ZNF8, ZNF800, ZNF827, ZNF83, ZNF839, ZNF85, ZP3, ZSCAN23, ZSWIM1, ZSWIM6, ZXDA, ZZZ3

Gene list: BRD4 25478319 ChIP-Seq HGPS Human
Study: PMID:25478319
